# ZNF358 (zinc finger protein 358)

Organism: Homo sapiens
Source: ChEA3 tissue library, all tissues
Content: genes co-expressed with the factor in samples of this tissue

Co-expressed genes (300):
BTBD2, AGAP3, ATN1, LRP3, MTSS2, ASPNAT, DVL1, SLC25A23, DNAJB2, PALM, PIP5K1C, MAP3K10, HCN2, TLE5, CTXN1, PLEKHM2, RAB11B, CD81, THRA, SNTA1, ACAP3, BRSK1, SCAF1, MLLT1, B4GALNT4,
PTMS, GIT1, KLC2, CERS1, RNF208, NDRG2, NLGN2, GDI1, CTIF, ATP6V0C, SHISA4, ARHGEF25, CPLX1, B4GALT2, TEF, LYNX1, CCDC106, MAPK8IP1, KIF1C, NFIX, DAB2IP, KCTD17, SYNPO, SLC22A17, TOM1L2,
RNF187, MXD4, ZCCHC24, DLG4, ZNF865, CA11, PSD, CENPB, CTDNEP1, ZBTB47, NELFB, PRKACA, MEGF8, PDZD4, PTOV1, STMN3, SNCB, FBXL19, ABHD8, PRKAR1B, SNPH, MAP7D1, MAPK11, NCS1, ADGRB2,
AC255361.1, LMTK3, SBF1, GSK3A, MBD3, EPN1, CEND1, PPP1R12C, PIK3R2, PKD1, PTPA, ZC3H7B, ITPK1, ADGRL1, GDF1, CDC42EP1, ADAM11, MAPK8IP2, CAPNS1, PLEKHB1, PTGDS, FBXL16, ZER1, CLIP2, CDC34,
PACS2, GIPC1, MAPRE3, KCNJ4, UBE2M, ARHGEF17, OLFM2, MAP2K2, CRTC1, CLIP3, NPDC1, MIB2, ABCA2, MAP4, VEGFB, LZTS2, CDC42BPB, SHC2, SEPTIN5, PPFIA3, SCN1B, DIRAS1, SYN1, AKT1S1, ZNF768,
ZNF219, RP5-1187M17.10, PAQR6, NCDN, FBRSL1, NFE2L1, PCSK1N, CDK16, EPB41L1, CHCHD10, NHERF2, CADM4, CALM3, RTL8C, CABP1, ATP13A2, DAPK3, SPTBN4, KCNH3, CEP170B, DNM1, CIC, TAOK2, TOLLIP, CASKIN1,
BRSK2, GPRC5B, GPC1, PTPN23, TPPP, NCOR2, IGSF8, GNA11, BCAR1, USF2, GRINA, SH3GLB2, DYNLL2, SORBS3, NYAP1, MT-ND3, ADORA1, STUB1, LRRC4B, KCNQ2, FAIM2, PCDHGC3, IL17D, TMEM184B, AP3D1,
TNS2, SCAMP5, FBXO2, NBL1, CHST1, PPP2R5B, KIF1A, GRIN1, METRN, TNPO2, CPTP, ARL8A, TNK2, NRXN2, TMEM259, CAMTA2, CAMK2B, SELENON, NACC2, CDK18, NFIC, KCNJ9, PACSIN1, TMEM129, PHYHIP,
DUSP8, CAMK2A, PRR12, BOK, GAS2L1, LGI3, EEF1A2, BIN1, WBP2, DGKZ, KIF5A, SF3A2, RUNDC3A, GNB1, NUCB1, OBSL1, ZNF205, PNMA8B, B3GAT1, MAPK8IP3, FXYD1, MGAT5B, ZNF580, CAMK2N1, PDXP,
KIFC2, SGSM2, CLPTM1, DCTN1, TCEA2, CCDC85B, CACNG7, SCRIB, THY1, ST6GALNAC6, HS6ST1, APLP1, WNK2, TMEM250, FLOT1, ABR, NISCH, CPLX2, SKI, CUEDC1, NSMF, CNTNAP1, CORO6, STK25, SMARCD3,
ANKRD24, RALGDS, RAPGEF3, BCL2L2, STRN4, PLXNB3, SLC25A22, MTCH1, TRIM8, CERCAM, PRRT1, PPDPF, NGEF, JPH3, SIN3B, ASPHD1, CHPF, MINK1, SLC17A7, MAP1A, KCNT1, MTA1, WIZ, S100A1, APBB1,
EVI5L, SNRNP70, NRGN, MARK4, SYNGR1, INTS1, CSNK1E, FAM163B, ARHGEF4, RAB11FIP3, DTX3, CLSTN3, FSCN1, IRF2BP1, ERF, ZMIZ2, FAM171A2, KLHDC3, DDN, CLTB, REEP2, SLC2A4RG, RIMS3, CACNB1, TMEM59L
